Relations of Homo sapiens PURB in curated interaction databases, through Pathway Commons

PURB interacts with ABT1 (BioGRID) [PMID 33961781]; ALDH16A1 (BioGRID) [PMID 22863883]; ANOS1 (BioGRID) [PMID 33961781]; AP1M1 (IntAct/BioGRID) [PMID 32296183]; ARFGEF1 (BioGRID) [PMID 35831314]; ATF1 (BioGRID) [PMID 29884807]; BMI1 (IntAct/BioGRID) [PMID 24457600, 34316702]; CCR1 (BioGRID) [PMID 33961781]; CD1A (BioGRID) [PMID 33961781]; CFTR (IntAct/BioGRID) [PMID 26618866, 36012204]; CGAS (BioGRID) [PMID 30471916]; CLEC4E (BioGRID) [PMID 34709727]; CNOT7 (IntAct/BioGRID) [PMID 26186194, 28514442, 33961781]; CPEB1 (IntAct/BioGRID) [PMID 35140242]; CSNK2A1 (IntAct/BioGRID) [PMID 22113938]; CUL3 (IntAct/BioGRID) [PMID 21145461]; CUL7 (BioGRID) [PMID 31343991]; DDX24 (BioGRID) [PMID 35864588]; ELAVL1 (BioGRID) [PMID 19322201]; EP300 (BioGRID) [PMID 33742100]; ESR1 (IntAct/BioGRID) [PMID 31527615, 33731348]; ESR2 (IntAct/BioGRID) [PMID 21182203, 29509190]; FAU (BioGRID) [PMID 33961781]; FGF13 (BioGRID) [PMID 33961781]; FLT3 (IntAct/BioGRID) [PMID 35384245].
PURB interacts with FUS (BioGRID) [PMID 29884807]; G3BP1 (BioGRID) [PMID 26777405]; GRB7 (IntAct/BioGRID) [PMID 31980649]; GRSF1 (BioGRID) [PMID 32877691]; H1-2 (BioGRID) [PMID 33961781]; H1-4 (BioGRID) [PMID 33961781]; H1-6 (IntAct/BioGRID) [PMID 28514442, 33961781]; H1-7 (BioGRID) [PMID 33961781]; H2AB2 (BioGRID) [PMID 33961781]; H2AB3 (BioGRID) [PMID 33961781]; H2AC4 (BioGRID) [PMID 27248496, 33961781]; H2AC8 (BioGRID) [PMID 27248496, 33961781]; H2BC3 (BioGRID) [PMID 27248496]; H4C1 (BioGRID) [PMID 27248496]; H4C11 (BioGRID) [PMID 27248496]; H4C12 (BioGRID) [PMID 27248496]; H4C13 (BioGRID) [PMID 27248496]; H4C14 (BioGRID) [PMID 27248496]; H4C15 (BioGRID) [PMID 27248496]; H4C16 (BioGRID) [PMID 27248496]; H4C2 (BioGRID) [PMID 27248496]; H4C3 (BioGRID) [PMID 27248496]; H4C4 (BioGRID) [PMID 27248496]; H4C5 (BioGRID) [PMID 27248496]; H4C6 (BioGRID) [PMID 27248496].
PURB interacts with H4C8 (BioGRID) [PMID 27248496]; H4C9 (BioGRID) [PMID 27248496]; HDLBP (BioGRID) [PMID 36244648]; HEXIM1 (BioGRID) [PMID 29845934]; HSPA9 (BioGRID) [PMID 35831314]; IL7R (BioGRID) [PMID 23151878]; KIF1C (IntAct) [PMID 36931259]; KRR1 (BioGRID) [PMID 33961781]; LARP7 (BioGRID) [PMID 26725010, 29845934, 33961781]; LIN28A (IntAct/BioGRID) [PMID 33961781, 34816099]; LIN28B (BioGRID) [PMID 24778252]; LNX1 (IntAct/BioGRID) [PMID 32296183]; MACROH2A2 (IntAct/BioGRID) [PMID 28514442, 33961781]; MAD2L2 (BioGRID) [PMID 30154076]; MAGEB2 (BioGRID) [PMID 33961781]; MALAT1 (BioGRID) [PMID 28973437]; MAPT (IntAct) [PMID 35063084]; MBD2 (IntAct/BioGRID) [PMID 32296183]; MEPCE (BioGRID) [PMID 29845934]; MIR128-1 (BioGRID) [PMID 28431233]; MIR128-2 (BioGRID) [PMID 28431233]; MIR25 (BioGRID) [PMID 28431233]; MIR29C (BioGRID) [PMID 28431233]; MIR31 (BioGRID) [PMID 28431233]; MIR34B (BioGRID) [PMID 28431233].
PURB interacts with MIR363 (BioGRID) [PMID 28431233]; MIR7-3 (BioGRID) [PMID 28431233]; MIR9-2 (BioGRID) [PMID 28431233]; MIRLET7A3 (BioGRID) [PMID 28431233]; MIRLET7G (BioGRID) [PMID 28431233]; MIRLET7I (BioGRID) [PMID 28431233]; MKI67 (IntAct/BioGRID) [PMID 26949251]; MTDH (BioGRID) [PMID 22199357]; MYC (BioGRID) [PMID 35013218]; MYCN (BioGRID) [PMID 35013218]; NABP1 (IntAct/BioGRID) [PMID 32296183]; NEIL1 (BioGRID) [PMID 33961781]; NXF1 (BioGRID) [PMID 34133714]; OASL (IntAct/BioGRID) [PMID 30833792]; OR52K2 (BioGRID) [PMID 33961781]; PCDHB14 (IntAct/BioGRID) [PMID 32296183]; PLEKHA4 (BioGRID) [PMID 31091453]; POLD1 (BioGRID) [PMID 22939629]; POU5F1 (BioGRID) [PMID 21151833]; PPP2R2A (BioGRID) [PMID 35831314]; PRKCB (IntAct/BioGRID) [PMID 31980649]; PRKRA (BioGRID) [PMID 33961781]; PRMT5 (BioGRID) [PMID 35831314]; PRNP (BioGRID) [PMID 36543142]; PSMD1 (BioGRID) [PMID 35831314].
PURB interacts with PSMD2 (BioGRID) [PMID 35831314]; PTEN (BioGRID) [PMID 32249768]; PURA (BioGRID/HPRD) [PMID 10318844, 22939629, 35831314]; PURG (BioGRID) [PMID 33961781]; RAF1 (BioGRID) [PMID 36244648]; RBFOX2 (BioGRID) [PMID 34133714]; RC3H1 (BioGRID) [PMID 30209976]; RC3H2 (BioGRID) [PMID 30209976]; RFC3 (BioGRID) [PMID 22939629]; RIOK1 (BioGRID) [PMID 21081503]; RIPK4 (IntAct/BioGRID) [PMID 26972000]; RNF2 (BioGRID) [PMID 24457600]; RPA1 (BioGRID) [PMID 24332808]; RPA2 (BioGRID) [PMID 24332808]; RPA3 (BioGRID) [PMID 24332808]; RPL13 (BioGRID) [PMID 33961781]; RPL23A (BioGRID) [PMID 33961781]; RPL24 (BioGRID) [PMID 22863883]; RPL26 (BioGRID) [PMID 33961781]; RPL3 (BioGRID) [PMID 33961781]; RPL31 (BioGRID) [PMID 33961781]; RPL35 (BioGRID) [PMID 33961781]; RPL4 (BioGRID) [PMID 33961781]; RPL7A (BioGRID) [PMID 33961781]; RPLP0 (BioGRID) [PMID 33961781].
PURB interacts with RPN2 (BioGRID) [PMID 36168628]; RPS10 (BioGRID) [PMID 33961781]; RPS19 (BioGRID) [PMID 33961781]; RPS2 (IntAct/BioGRID) [PMID 26186194, 28514442, 33961781]; RPS3 (BioGRID) [PMID 33961781]; RPS6 (IntAct/BioGRID) [PMID 29568061, 33961781]; RPS8 (BioGRID) [PMID 33961781]; RPSA (IntAct/BioGRID) [PMID 26186194, 28514442, 33961781]; RRS1 (IntAct/BioGRID) [PMID 28514442, 33961781]; RSL1D1 (BioGRID) [PMID 33961781]; RUFY2 (BioGRID) [PMID 26344197]; SNAI1 (BioGRID) [PMID 29331416]; SNRNP70 (BioGRID) [PMID 29802200]; SPAG9 (BioGRID) [PMID 35831314]; SRP14 (BioGRID) [PMID 33961781]; SRPK2 (IntAct/BioGRID) [PMID 32707033]; SYK (IntAct/BioGRID) [PMID 32707033]; TAF6 (BioGRID) [PMID 35831314]; TARDBP (BioGRID) [PMID 20020773]; TMPRSS11B (BioGRID) [PMID 34709727]; TRIM50 (BioGRID) [PMID 28431233]; TRIM67 (BioGRID) [PMID 36215168]; UTP23 (BioGRID) [PMID 33961781]; UVRAG (IntAct) [PMID 20562859]; YBX1 (BioGRID) [PMID 33961781].
PURB interacts with YBX2 (BioGRID) [PMID 33961781]; ZC3H18 (BioGRID) [PMID 29298432]; ZNF346 (BioGRID) [PMID 33961781]; ZNF467 (BioGRID) [PMID 33961781]; ZNF497 (IntAct/BioGRID) [PMID 32296183].